TG(15:0/20:2n6/22:4(7Z,10Z,13Z,16Z))
Homo sapiens, Harmonizome dataset HMDB Metabolites of Enzymes

Link: http://www.hmdb.ca/metabolites/HMDB43473
Set type: metabolite
Association: protein-metabolite associations by manual literature curation
Measurement: association by literature curation

Genes (34):
- APOA1 (apolipoprotein A1)
- APOA4 (apolipoprotein A4)
- APOA5 (apolipoprotein A5)
- APOB (apolipoprotein B)
- APOC3 (apolipoprotein C3)
- APOE (apolipoprotein E)
- CD36 (CD36 molecule (CD36 blood group))
- CEL (carboxyl ester lipase)
- CES1 (carboxylesterase 1)
- CETP (cholesteryl ester transfer protein)
- CPT1A (carnitine palmitoyltransferase 1A)
- CPT1B (carnitine palmitoyltransferase 1B)
- CPT2 (carnitine palmitoyltransferase 2)
- DGAT1 (diacylglycerol O-acyltransferase 1)
- DGAT2 (diacylglycerol O-acyltransferase 2)
- LIPA (lipase A, lysosomal acid type)
- LIPC (lipase C, hepatic type)
- LIPE (lipase E, hormone sensitive type)
- LIPF (lipase F, gastric type)
- LIPG (lipase G, endothelial type)
- LPL (lipoprotein lipase)
- MGLL (monoglyceride lipase)
- MOGAT1 (monoacylglycerol O-acyltransferase 1)
- MOGAT2 (monoacylglycerol O-acyltransferase 2)
- MOGAT3 (monoacylglycerol O-acyltransferase 3)
- MTTP (microsomal triglyceride transfer protein)
- P4HB (prolyl 4-hydroxylase subunit beta)
- PLB1 (phospholipase B1)
- PNLIP (pancreatic lipase)
- PNLIPRP1 (pancreatic lipase related protein 1)
- PNLIPRP2 (pancreatic lipase related protein 2 (gene/pseudogene))
- PNPLA3 (patatin like domain 3, 1-acylglycerol-3-phosphate O-acyltransferase)
- PNPLA4 (patatin like domain 4, phospholipase and triacylglycerol lipase)
- SLC27A1 (solute carrier family 27 member 1)
